Gene list: Regulation of Sodium Ion Transmembrane Transport (GO:1902305)
Species: Homo sapiens
Database: Enrichr library GO Biological Process 2026
Set type: genes annotated to a Gene Ontology biological process
Resource: http://www.geneontology.org/

Genes (21):
SLMAP BPIFA1 SCN1B OSR1 NOS1 PTPN3 AGT COMMD1 SCN5A UTRN STK39 SNTA1 PRKCE CAMK2D ATP2B4 DMD CAV3 DLG1 FGF12 NEDD4L RANGRF
